Acetoacetyl-CoA
Homo sapiens, Harmonizome dataset MW Enzyme Metabolite Associations

A 3-oxoacyl-CoA that results from the formal condensation of the thiol group of coenzyme A with the carboxy group of acetoacetic acid. (Chemical Entities of Biological Interest Ontology, CHEBI_15345)

Link: https://www.kegg.jp/entry/C00332
Set type: metabolite
Association: protein-metabolite associations from low-throughput or high-throughput metabolomics studies
Measurement: association by data aggregation

Genes (10):
- ACAA1 (acetyl-CoA acyltransferase 1)
- ACAA2 (acetyl-CoA acyltransferase 2)
- ACAT1 (acetyl-CoA acetyltransferase 1)
- ACAT2 (acetyl-CoA acetyltransferase 2)
- EHHADH (enoyl-CoA hydratase and 3-hydroxyacyl CoA dehydrogenase)
- HADHA (hydroxyacyl-CoA dehydrogenase trifunctional multienzyme complex subunit alpha)
- HADHB (hydroxyacyl-CoA dehydrogenase trifunctional multienzyme complex subunit beta)
- HMGCS1 (3-hydroxy-3-methylglutaryl-CoA synthase 1)
- HMGCS2 (3-hydroxy-3-methylglutaryl-CoA synthase 2)
- OXCT1 (3-oxoacid CoA-transferase 1)
